GO term: pericentric heterochromatin formation
Species: Macaca mulatta
Database: Gene Ontology annotations
Description: The compaction of chromatin located adjacent to the CENP-A rich centromere 'central core' and characterized by methylation of histone H3K9, into heterochromatin, resulting in the repression of transcription at pericentric DNA.
Identifier: GO:0031508
Synonyms: centromere chromatin silencing; centromeric heterochromatin biosynthesis; centromeric heterochromatin formation; centromeric silencing; chromatin silencing at centromere; heterochromatic silencing at centromere
Parent terms: is a constitutive heterochromatin formation
Aspect: biological process
Evidence codes: IBA biological aspect of ancestor; IEA electronic annotation

Genes annotated directly (2):
- HELLS (helicase, lymphoid specific): involved in, IEA; IBA
- CENPV (centromere protein V): involved in, IBA; IEA

Genes annotated directly: involved in, IEA (4):
SIRT6, G2E3, SUV39H2, SUV39H1
